Organism: Caenorhabditis elegans
Source: WormEnrichr library GO Biological Process AutoRIF Predicted zscore
Set type: genes predicted for the term from their co-expression with genes already linked to it

Genes (200):
aat-3, acy-3, aex-3, agr-1, ajm-1, alg-1, apa-2, apl-1, asd-2, ast-1, atf-6, atg-2, atgp-1, attf-4, B0198.3, bam-2, bed-2, blmp-1, bug-1, C02B10.3, C06B8.7, C14A4.12, C17H11.6, C35E7.4, C44H9.7,
C46C2.2, C56G2.4, cdh-3, cdh-9, ceh-20, ceh-22, ceh-34, ceh-6, cest-17, che-2, chts-1, clc-6, clc-8, col-76, crb-1, cutl-24, cutl-26, cutl-28, cwn-1, daf-19, daf-3, ddr-1, ddr-2, dep-1, dex-1,
dgn-1, din-1, dlg-1, dma-1, dsh-1, ebax-1, efn-2, egl-15, egl-30, egl-44, egl-46, eri-12, exc-5, exc-7, F07A5.4, F10G8.8, F11D5.1, F13E9.11, F14B4.1, F14B8.5, F25F8.1, F26E4.7, F26F12.3, F33G12.6, F42C5.9,
F46H5.4, F47G4.4, F52G3.1, F53B3.5, F54E4.3, F57A8.1, faxc-1, fln-2, frm-2, frm-5.1, frm-7, gid-2, gly-6, gogo-1, grdn-1, hbl-1, hif-1, hlb-1, hlh-30, hpk-1, hum-4, ifa-3, igcm-1, ikb-1, inx-12,
inx-13, inx-5, jac-1, jmjd-3.1, K09F5.6, K10B4.3, K10D3.4, kin-29, klc-2, kpc-1, ldb-1, let-4, lin-17, lin-59, lntl-1, lrch-1, lron-11, mab-21, madd-2, magi-1, mdl-1, mig-10, mig-15, miz-1, myrf-2,
nab-1, ncam-1, ncx-3, nep-16, nhr-43, nhr-44, nhr-46, nlr-1, nsy-1, nsy-4, peb-1, pha-4, plx-2, pmk-3, prmn-1, ptp-1, ptp-3, ptrn-1, R03H10.2, rgl-1, rig-1, rig-3, rrc-1, rsf-1, sax-3,
scd-1, sdn-1, set-19, sfrp-1, shn-1, slo-1, sma-9, snf-1, soc-2, spc-1, sup-37, swip-10, syd-1, syd-2, syd-9, syg-1, syg-2, T13H5.1, T19C4.1, T28D6.4, tag-278, tbc-7, tbx-2, tlp-1, tmc-2,
toca-1, toe-4, ttx-1, ttyh-1, twf-2, uig-1, unc-115, unc-14, unc-3, unc-44, unc-5, unc-53, unc-6, unc-70, unc-73, unc-83, unc-86, vab-3, W03G11.4, W06H8.6, Y43F8C.3, Y64G10A.7, Y67D8C.9, zag-1, ZK287.1

Gene set: signal peptide processing (GO:0006465)
